Compounds and their targets, DrugCentral
Organism: Human papillomavirus type 16

podophyllotoxin: Human papillomavirus regulatory protein E2 (E2; pKd 4.15; unclassified)
